Therapeutic Target Database, literature-reported target

Drugs by highest clinical status
Terminated: ZD-9720 (modulator); BIBB-515 (modulator); BIBX-79 (modulator)
Investigative: PMID22533316C1 (inhibitor); PMID22533316C4 (inhibitor); PMID9003518C4 (inhibitor); 29-methylidene-2,3-oxidosqualene (inhibitor); Tetradecane (inhibitor); PMID9003518C3 (inhibitor); Lanosterol (inhibitor); [3-(Biphenyl-4-yloxy)-propyl]-dimethyl-amine (inhibitor); Ro48-8071 (inhibitor); PMID22533316C3 (inhibitor); B-Octylglucoside (inhibitor)

Function: Catalyzes the cyclization of (S)-2,3 oxidosqualene to lanosterol, a reaction that forms the sterol nucleus.
EC number: EC 5.4.99.7
Class: Intramolecular transferases
Synonyms: Oxidosqualene--lanosterol cyclase; Oxidosqualene cyclase; OSC; LSS; 2,3-epoxysqualene--lanosterol cyclase
Gene: LSS
Target: Lanosterol synthase (LSS)
